Organism: Rattus norvegicus
Source: miEAA, GO Annotations indirect mature

microRNAs (1):
- rno-miR-132-5p

microRNA set: tRNA stabilization (GO:0036416)
